Compound: PD227225
Species: Homo sapiens
Database: Probes & Drugs

Targets (6):
- MAPT (microtubule associated protein tau): biochemical pActivity 5.08
- HSP90AA1 (heat shock protein 90 alpha family class A member 1): biochemical pActivity 5.75
- RORC (RAR related orphan receptor C): biochemical pActivity 6.12
- KDM4E (lysine demethylase 4E): biochemical pActivity 4.55
- SKA: biochemical pActivity 5.81
- PF3D7_1443900: biochemical pActivity 5.52
